Organism: Homo sapiens
Source: DisGeNET, all sources
Class: Pathologic Function

Score 0.1 to 0.3 (121):
AGTR2, BIN1, ARF1, RERE, BCR, CAV1, SERPINH1, CLCN4, CRKL, CYBA, CYBB, DHCR7, DHODH, DLG3, DMD, DNM2, ACSL4, FGFR2, FLI1, FLNA, FOS, GABRD, GDI1, HCFC1, HNF4A,
HRAS, LAMA3, LAMB3, LAMC2, MAP1B, MECP2, KMT2A, MTM1, MYF6, NCF2, NCF4, NEFH, NPHS1, OTC, PAK3, PEX1, PEX6, PEX10, PEX12, PEX13, PEX14, PPARG, PPP2R5D, MAPK1, PEX19,
PEX2, PEX5, RAD21, RPS6KA3, RYR1, SKI, SMARCB1, SYP, TBX3, HNF1B, TFAP2A, TSPAN7, SLC35A2, ZNF711, ZNF41, USP9X, SMC1A, NAA10, LTBP4, PEX3, KCNAB2, PEX11B, SMC3, PEX16, ARHGEF6,
ADAMTS3, FRMPD4, HDAC4, FIG4, MED12, AGPAT2, ARFGEF2, MID2, IL1RAPL1, CNKSR2, IQSEC2, NEDD4L, FTSJ1, NIPBL, SH2B1, AUTS2, BSCL2, BCOR, PPP2R3C, SETD5, CHD7, PEX26, VAC14, ERMARD, HDAC8,
PIEZO2, STEEP1, PRDM16, MTMR14, UPF3B, CYBC1, FAT4, ALG13, COL18A1, SLC2A10, SLC9A7, NEK9, RAB39B, PTCHD1, CCBE1, TMTC3, ARX, CAVIN1, ZNF81, USP27X, NCF1

Disease: Pyloric Stenosis
UMLS: C0034194
